Transcription factor: MYB49 (AT5G54230)
Organism: Arabidopsis thaliana
Source: AGRIS AtRegNet (part 2 of 2)

DAP-seq targets, PMID 27203113, continued:
AT4G10070, AT4G10130, AT4G10150, AT4G10160, AT4G10210, AT4G10300, AT4G10370, AT4G10430, AT4G10500, AT4G10510, AT4G10520, AT4G10540, AT4G10603, AT4G10650, AT4G10780, AT4G10790, AT4G10830, AT4G11180, AT4G11200, AT4G11211, AT4G11310, AT4G11380, AT4G11400, AT4G11450, AT4G11670,
AT4G11680, AT4G11690, AT4G11745, AT4G11800, AT4G11900, AT4G11970, AT4G11985, AT4G11990, AT4G12220, AT4G12290, AT4G12380, AT4G12432, AT4G12500, AT4G12545, AT4G12650, AT4G12690, AT4G12710, AT4G12870, AT4G12915, AT4G13050, AT4G13100, AT4G13215, AT4G13245, AT4G13263, AT4G13450,
AT4G13455, AT4G13470, AT4G13490, AT4G13550, AT4G13572, AT4G13590, AT4G13760, AT4G13840, AT4G13860, AT4G13918, AT4G14020, AT4G14060, AT4G14120, AT4G14160, AT4G14350, AT4G14368, AT4G14420, AT4G14470, AT4G14620, AT4G14622, AT4G14720, AT4G15120, AT4G15390, AT4G15620, AT4G15640,
AT4G15810, AT4G15960, AT4G15970, AT4G15980, AT4G16140, AT4G16150, AT4G16267, AT4G16530, AT4G16550, AT4G16630, AT4G16640, AT4G16660, AT4G16670, AT4G16770, AT4G16850, AT4G16900, AT4G16970, AT4G17020, AT4G17100, AT4G17180, AT4G17280, AT4G17390, AT4G17430, AT4G17440, AT4G17590,
AT4G17670, AT4G17680, AT4G17800, AT4G17900, AT4G18220, AT4G18465, AT4G18590, AT4G18692, AT4G18820, AT4G18823, AT4G18850, AT4G18905, AT4G19160, AT4G19370, AT4G19420, AT4G19645, AT4G19670, AT4G19750, AT4G19980, AT4G20030, AT4G20080, AT4G20200, AT4G20230, AT4G20310, AT4G20320,
AT4G20350, AT4G20390, AT4G20420, AT4G20470, AT4G20730, AT4G20820, AT4G20840, AT4G21213, AT4G21445, AT4G21630, AT4G21640, AT4G21820, AT4G21880, AT4G21890, AT4G21895, AT4G21902, AT4G21903, AT4G21910, AT4G21920, AT4G21930, AT4G22030, AT4G22050, AT4G22066, AT4G22320, AT4G22470,
AT4G22485, AT4G22505, AT4G22530, AT4G22545, AT4G22560, AT4G22592, AT4G22650, AT4G22754, AT4G22770, AT4G22785, AT4G22790, AT4G22850, AT4G22870, AT4G23090, AT4G23103, AT4G23205, AT4G23490, AT4G23720, AT4G23740, AT4G23760, AT4G23840, AT4G23880, AT4G24025, AT4G24070, AT4G24130,
AT4G24175, AT4G24200, AT4G24410, AT4G24430, AT4G24550, AT4G24610, AT4G24630, AT4G24710, AT4G24810, AT4G24975, AT4G25030, AT4G25090, AT4G25320, AT4G25670, AT4G25672, AT4G25680, AT4G25690, AT4G25730, AT4G25830, AT4G25920, AT4G26005, AT4G26170, AT4G26210, AT4G26310, AT4G26340,
AT4G26365, AT4G26385, AT4G26410, AT4G26480, AT4G26483, AT4G26540, AT4G26580, AT4G26630, AT4G26650, AT4G26880, AT4G26940, AT4G27120, AT4G27560, AT4G27570, AT4G27740, AT4G27852, AT4G27870, AT4G28080, AT4G28140, AT4G28230, AT4G28260, AT4G28362, AT4G28450, AT4G28570, AT4G28890,
AT4G29000, AT4G29030, AT4G29240, AT4G29630, AT4G29650, AT4G29700, AT4G29710, AT4G29930, AT4G29950, AT4G29970, AT4G30020, AT4G30090, AT4G30150, AT4G30170, AT4G30310, AT4G30350, AT4G30400, AT4G30470, AT4G30670, AT4G31140, AT4G31150, AT4G31170, AT4G31270, AT4G31340, AT4G31490,
AT4G31660, AT4G31740, AT4G31760, AT4G31830, AT4G31875, AT4G31980, AT4G32140, AT4G32160, AT4G32272, AT4G32285, AT4G32340, AT4G32420, AT4G32440, AT4G32460, AT4G32475, AT4G32620, AT4G32700, AT4G32910, AT4G32920, AT4G32950, AT4G33040, AT4G33060, AT4G33080, AT4G33160, AT4G33170,
AT4G33180, AT4G33230, AT4G33380, AT4G33540, AT4G33565, AT4G33780, AT4G33865, AT4G33890, AT4G33910, AT4G34035, AT4G34065, AT4G34170, AT4G34450, AT4G34550, AT4G34560, AT4G34588, AT4G34600, AT4G34760, AT4G34800, AT4G34810, AT4G35030, AT4G35170, AT4G35220, AT4G35690, AT4G35837,
AT4G35910, AT4G36130, AT4G36210, AT4G36370, AT4G36440, AT4G36550, AT4G36610, AT4G36700, AT4G36860, AT4G36945, AT4G36960, AT4G37022, AT4G37235, AT4G37290, AT4G37445, AT4G37480, AT4G37620, AT4G37900, AT4G38030, AT4G38080, AT4G38100, AT4G38350, AT4G38670, AT4G38780, AT4G38860,
AT4G38980, AT4G39040, AT4G39110, AT4G39320, AT4G39550, AT4G39720, AT4G39756, AT4G39780, AT4G39820, AT4G39830, AT4G39838, AT4G39955, AT59, AT5G01020, AT5G01090, AT5G01225, AT5G01380, AT5G01610, AT5G01760, AT5G01849, AT5G01890, AT5G01910, AT5G01960, AT5G02240, AT5G02530,
AT5G02540, AT5G02550, AT5G02580, AT5G02590, AT5G02640, AT5G02680, AT5G02710, AT5G02850, AT5G02890, AT5G02930, AT5G03110, AT5G03120, AT5G03130, AT5G03310, AT5G03380, AT5G03440, AT5G03610, AT5G03668, AT5G03700, AT5G03750, AT5G03970, AT5G04120, AT5G04160, AT5G04270, AT5G04520,
AT5G04550, AT5G04860, AT5G04885, AT5G04920, AT5G04970, AT5G05060, AT5G05140, AT5G05570, AT5G05640, AT5G05840, AT5G05945, AT5G06278, AT5G06370, AT5G06570, AT5G06730, AT5G06750, AT5G06830, AT5G07310, AT5G07400, AT5G07475, AT5G07571, AT5G07820, AT5G07910, AT5G07960, AT5G08090,
AT5G08139, AT5G08200, AT5G08250, AT5G08400, AT5G08440, AT5G08500, AT5G08510, AT5G08660, AT5G08680, AT5G08760, AT5G09345, AT5G09480, AT5G09770, AT5G09840, AT5G09880, AT5G10020, AT5G10040, AT5G10130, AT5G10160, AT5G10278, AT5G10350, AT5G10390, AT5G10410, AT5G10420, AT5G10460,
AT5G10740, AT5G11000, AT5G11027, AT5G11090, AT5G11130, AT5G11225, AT5G11412, AT5G11460, AT5G11600, AT5G11650, AT5G11930, AT5G11980, AT5G11990, AT5G12060, AT5G12270, AT5G12470, AT5G12940, AT5G12970, AT5G13070, AT5G13090, AT5G13181, AT5G13250, AT5G13260, AT5G13610, AT5G13620,
AT5G13760, AT5G13810, AT5G13900, AT5G13980, AT5G14140, AT5G14150, AT5G14230, AT5G14260, AT5G14360, AT5G14450, AT5G14470, AT5G14480, AT5G14520, AT5G14530, AT5G14680, AT5G14700, AT5G14860, AT5G14920, AT5G14980, AT5G15080, AT5G15120, AT5G15175, AT5G15300, AT5G15400, AT5G15480,
AT5G15640, AT5G15680, AT5G15690, AT5G15740, AT5G15790, AT5G15940, AT5G16030, AT5G16100, AT5G16200, AT5G16240, AT5G16280, AT5G16550, AT5G16567, AT5G16590, AT5G16720, AT5G16740, AT5G16880, AT5G16900, AT5G16920, AT5G16930, AT5G17000, AT5G17090, AT5G17160, AT5G17460, AT5G17610,
AT5G17700, AT5G17760, AT5G18150, AT5G18190, AT5G18310, AT5G18320, AT5G18350, AT5G18460, AT5G18590, AT5G18740, AT5G18800, AT5G18840, AT5G18940, AT5G19030, AT5G19060, AT5G19090, AT5G19095, AT5G19210, AT5G19350, AT5G19370, AT5G19485, AT5G19540, AT5G19580, AT5G19590, AT5G19810,
AT5G19830, AT5G19840, AT5G19900, AT5G19950, AT5G19970, AT5G20100, AT5G20120, AT5G20310, AT5G20500, AT5G20670, AT5G20820, AT5G20840, AT5G20860, AT5G20890, AT5G20950, AT5G21030, AT5G21060, AT5G21110, AT5G21280, AT5G21970, AT5G22020, AT5G22040, AT5G22080, AT5G22100, AT5G22200,
AT5G22270, AT5G22390, AT5G22440, AT5G22700, AT5G22860, AT5G22930, AT5G23155, AT5G23170, AT5G23180, AT5G23240, AT5G23390, AT5G23520, AT5G23710, AT5G23750, AT5G23840, AT5G23870, AT5G23890, AT5G24180, AT5G24190, AT5G24220, AT5G24260, AT5G24350, AT5G24430, AT5G24580, AT5G24610,
AT5G24650, AT5G24710, AT5G24760, AT5G24830, AT5G24840, AT5G24890, AT5G24970, AT5G25045, AT5G25100, AT5G25210, AT5G25270, AT5G25280, AT5G25300, AT5G25320, AT5G25360, AT5G25800, AT5G25820, AT5G25850, AT5G26300, AT5G26330, AT5G26582, AT5G26600, AT5G26620, AT5G26700, AT5G26710,
AT5G26720, AT5G26731, AT5G26830, AT5G26960, AT5G27238, AT5G27290, AT5G27440, AT5G27460, AT5G27505, AT5G27603, AT5G27650, AT5G27770, AT5G27800, AT5G27889, AT5G27902, AT5G27930, AT5G27980, AT5G28040, AT5G28050, AT5G28200, AT5G28280, AT5G28463, AT5G28464, AT5G28469, AT5G28470,
AT5G28500, AT5G28515, AT5G28560, AT5G28570, AT5G28642, AT5G28671, AT5G28821, AT5G28890, AT5G28940, AT5G29056, AT5G31804, AT5G31821, AT5G31838, AT5G32450, AT5G32619, AT5G32628, AT5G32630, AT5G32702, AT5G32875, AT5G32925, AT5G32975, AT5G33150, AT5G33200, AT5G33253, AT5G33285,
AT5G33330, AT5G33370, AT5G33432, AT5G33898, AT5G34780, AT5G34828, AT5G35100, AT5G35111, AT5G35207, AT5G35230, AT5G35341, AT5G35470, AT5G35560, AT5G35570, AT5G35730, AT5G35736, AT5G35738, AT5G35753, AT5G35800, AT5G35910, AT5G35950, AT5G35960, AT5G36160, AT5G36260, AT5G36920,
AT5G36930, AT5G36937, AT5G36960, AT5G37040, AT5G37130, AT5G37170, AT5G37250, AT5G37340, AT5G37520, AT5G37550, AT5G37620, AT5G37690, AT5G37710, AT5G37790, AT5G37880, AT5G38020, AT5G38040, AT5G38220, AT5G38310, AT5G38314, AT5G38340, AT5G38350, AT5G38378, AT5G38380, AT5G38400,
AT5G38520, AT5G38565, AT5G38680, AT5G38690, AT5G38700, AT5G38750, AT5G38790, AT5G38830, AT5G38870, AT5G38890, AT5G38895, AT5G39120, AT5G39230, AT5G39380, AT5G39410, AT5G39430, AT5G39471, AT5G39493, AT5G39770, AT5G39850, AT5G39960, AT5G40150, AT5G40382, AT5G40460, AT5G40510,
AT5G40570, AT5G40630, AT5G40800, AT5G40810, AT5G41071, AT5G41120, AT5G41130, AT5G41140, AT5G41190, AT5G41320, AT5G41460, AT5G41491, AT5G41530, AT5G41580, AT5G41630, AT5G41660, AT5G41670, AT5G41730, AT5G41760, AT5G42010, AT5G42060, AT5G42092, AT5G42150, AT5G42210, AT5G42223,
AT5G42232, AT5G42567, AT5G42620, AT5G42740, AT5G42765, AT5G42785, AT5G42840, AT5G42860, AT5G42910, AT5G42955, AT5G43100, AT5G43150, AT5G43175, AT5G43190, AT5G43240, AT5G43310, AT5G43420, AT5G43530, AT5G43570, AT5G43640, AT5G43690, AT5G43920, AT5G43930, AT5G44010, AT5G44065,
AT5G44090, AT5G44170, AT5G44220, AT5G44350, AT5G44360, AT5G44400, AT5G44418, AT5G44470, AT5G44520, AT5G44550, AT5G44568, AT5G44572, AT5G44574, AT5G44630, AT5G44720, AT5G44990, AT5G45116, AT5G45120, AT5G45240, AT5G45428, AT5G45570, AT5G45640, AT5G45660, AT5G45670, AT5G45720,
AT5G45790, AT5G45840, AT5G45880, AT5G45920, AT5G45950, AT5G45960, AT5G46080, AT5G46220, AT5G46417, AT5G46580, AT5G46710, AT5G46720, AT5G46870, AT5G46877, AT5G46900, AT5G46910, AT5G46915, AT5G47060, AT5G47180, AT5G47250, AT5G47400, AT5G47430, AT5G47700, AT5G47710, AT5G47940,
AT5G47970, AT5G48020, AT5G48050, AT5G48060, AT5G48110, AT5G48220, AT5G48550, AT5G48610, AT5G48650, AT5G48655, AT5G48710, AT5G48780, AT5G48790, AT5G48830, AT5G49040, AT5G49050, AT5G49110, AT5G49334, AT5G49465, AT5G49470, AT5G49665, AT5G49680, AT5G49690, AT5G49840, AT5G49860,
AT5G49950, AT5G49960, AT5G50070, AT5G50090, AT5G50111, AT5G50115, AT5G50175, AT5G50330, AT5G50740, AT5G50801, AT5G50840, AT5G50860, AT5G50915, AT5G50930, AT5G51055, AT5G51180, AT5G51390, AT5G51470, AT5G51510, AT5G51540, AT5G51580, AT5G51780, AT5G51795, AT5G51880, AT5G51910,
AT5G51920, AT5G51950, AT5G51970, AT5G52130, AT5G52145, AT5G52330, AT5G52390, AT5G52530, AT5G52550, AT5G52552, AT5G52710, AT5G52770, AT5G53050, AT5G53220, AT5G53486, AT5G53540, AT5G53710, AT5G53730, AT5G53770, AT5G53780, AT5G53990, AT5G54000, AT5G54020, AT5G54067, AT5G54145,
AT5G54150, AT5G54300, AT5G54360, AT5G54520, AT5G54569, AT5G54585, AT5G54780, AT5G54830, AT5G55040, AT5G55125, AT5G55140, AT5G55180, AT5G55320, AT5G55340, AT5G55620, AT5G55670, AT5G55750, AT5G55855, AT5G55856, AT5G55980, AT5G56260, AT5G56480, AT5G56610, AT5G56670, AT5G56840,
AT5G56865, AT5G56890, AT5G56900, AT5G56990, AT5G57060, AT5G57120, AT5G57250, AT5G57370, AT5G57670, AT5G57710, AT5G57790, AT5G57840, AT5G57950, AT5G58000, AT5G58090, AT5G58390, AT5G58400, AT5G58530, AT5G58540, AT5G58620, AT5G58640, AT5G58787, AT5G58790, AT5G58830, AT5G58920,
AT5G59050, AT5G59105, AT5G59230, AT5G59680, AT5G59740, AT5G59840, AT5G59900, AT5G60022, AT5G60050, AT5G60060, AT5G60142, AT5G60160, AT5G60190, AT5G60260, AT5G60310, AT5G60380, AT5G60390, AT5G60580, AT5G60680, AT5G60700, AT5G60710, AT5G60750, AT5G60800, AT5G60940, AT5G60990,
AT5G61280, AT5G61300, AT5G61620, AT5G61865, AT5G61890, AT5G61970, AT5G61997, AT5G62140, AT5G62210, AT5G62350, AT5G62360, AT5G62576, AT5G62770, AT5G62970, AT5G63080, AT5G63120, AT5G63130, AT5G63180, AT5G63270, AT5G63350, AT5G63440, AT5G63460, AT5G63520, AT5G64010, AT5G64030,
AT5G64270, AT5G64401, AT5G64460, AT5G64816, AT5G64820, AT5G65015, AT5G65030, AT5G65130, AT5G65166, AT5G65170, AT5G65220, AT5G65250, AT5G65290, AT5G65550, AT5G65615, AT5G65687, AT5G65960, AT5G65980, AT5G66070, AT5G66180, AT5G66240, AT5G66310, AT5G66370, AT5G66550, AT5G66580,
AT5G66710, AT5G66820, AT5G66840, AT5G66890, AT5G67020, AT5G67050, AT5G67200, AT5G67290, AT5G67430, AT5G67540, AT5G67640, AT5MAT, ATA1, ATAUX2-11, ATCSLA15, ATCSLC08, ATE2, ATE2F2, ATG12A, ATG18C, ATG2, ATG8G, ATHB-15, ATHM2, ATHM3,
ATHSRP54A, ATK2, ATK5, ATL2, ATL4, ATL5, ATL63, ATM, ATM2, ATMAP65-6, ATMIN7, ATMPK13, ATMS1, ATN1, ATPI4K ALPHA, ATPMEPCRD, ATPXG2, ATR2, ATRX, AtRZ-1c, ATS, ATS3, ATSDI1, ATSPO11-1, ATSPS4F,
ATXR6, AUR3, AUX1, AVP1, AXS1, AZG1, B120, BAG4, BAM2, BAM3, BAM4, BAM7, BAP2, BARS1, BAS, BASS2, BBM, BBX13, BBX26, BBX32, BCA4, BCAT-1, BCAT4, BCDH BETA1, BCE2,
BDG1, BEH2, BEH4, BGAL10, BGAL11, BGAL3, BGAL8, BGAL9, BGLU1, BGLU15, BGLU16, BGLU17, BGLU22, BGLU36, BGLU41, BGLU6, bHLH38, BHLH92, BIG, BIL4, BIO1, BIP1, BIR6, BKI1, BLH2,
BON2, BPC1, BPC6, BRG1, BRG2, BRG3, BRI1, BRL3, BRU6, BSK5, BST1, BT2, BTF3, BUB3.2, BXL3, BZIP17, bZIP2, BZIP25, BZIP27, bZIP4, bZIP44, bZIP5, bZIP75, C/VIF2, C4H,
CAD6, CAD9, CAK4, CALS5, CAM9, CAMS1, Cand8, CASP2, CASP5, CAT2, CAT3, CAT4, CAX3, CB5-B, CBF4, CBL3, CBL8, CBP60G, CBR, CCB1, CCC1, CCD1, CCD8, CCoAOMT1, CCR2,
CDC20.2, CDC48C, CDF1, CDI, CDKC2, CDKD1;1, CDPK6, CDS2, CDT1, CEL5, CER10, CER2, CER4, CFIM-25, CGA1, CH1, CHIA, CHR17, CHR18, chr31, CHX12, CHX15, CHX19, CHX6A, CHX9,
cICDH, CID3, CID4, CID9, CINV1, CINV2, CIP111, CIP4.1, CIPK16, CIPK18, CIPK2, CIPK5, CIPK8, CK1, CKA1, CKI1, ckl10, CKL6, ckl7, CKS1, CKS2, CKX2, CLC-A, CLC-C, CLE19,
CLE20, CLE26, CLH1, CLPB4, CLPP3, CLPP4, CLPR1, CLUB, CLV3, CM3, CML41, CNX2, COBL8, COL2, COL4, COP8, COP9, COR15B, COR413IM1, CORI3, COX19-2, CP1, CP12-3, CPB, CPD,
CPFTSY, cpHsc70-2, CPK14, CPK15, CPK17, CPK18, CPK27, CPK34, CPL3, Cpn60beta3, CPSF160, CPSF73-II, cPT5, CR88, CRF3, CRK1, CRK12, CRK30, CRK36, CRL, CRL2, CRLK1, CRR42, CRS1, CRSH,
CRT1a, CRT1b, CRT3, CRTISO, CRU2, CRU3, CSA1, CSLA02, CSLA07, CSLA11, CSLA14, CSLB06, CSLC6, CSLE1, CSR1, CSTF77, CSY2, CSY5, CTEXP, CTF2A, CUE1, CUL2, CUL3B, cwINV6, CXE12,
CXE17, CYCA1;2, CYCB1;4, CYCD5;1, CYCD6;1, CYCJ18, CYCP1;1, CYCP4;3, CYP5, CYP51G1, CYP51G2, CYP702A3, CYP702A6, CYP702A8, CYP704B1, CYP705A16, CYP705A3, CYP705A5, CYP705A6, CYP706A5, CYP707A3, CYP708A1, CYP709B1, CYP709B2, CYP710A2,
CYP710A4, CYP716A1, CYP71A27, CYP71A28, CYP71B14, CYP71B38, CYP71B6, CYP72A7, CYP735A2, CYP76C1, CYP76G1, CYP77A9, CYP78A5, CYP78A8, CYP79A3P, CYP79B2, CYP79B3, CYP79F1, CYP81D5, CYP82C3, CYP82F1, CYP83A1, CYP83B1, CYP86A4, CYP86A8,
CYP86B1, CYP86C2, CYP87A2, CYP94B1, CYP96A11, CYP96A12, CYP96A2, CYP96A4, CYP96A9, CYP98A3, CYSA, CYSC1, D27, D6PKL1, DAC, DAR4, DCL4, DCP1, DDL, DEAR2, DEG13, DEG14, DEG5, DEK1, DET1,
DET2, DFB, DFL1, DFR, DGK5, DGK6, DGL1, DHDPS1, DHNAT1, DIN9, DIP2, DIR5, DJ1C, DJ1F, DMC1, DML2, DML3, DMP7, DMR6, DOF2, DOF2.4, DOG1, DOT1, DOT4, DPA4,
DPB2, DPL1, DRB2, DRB3, DRB4, DRIP2, DRL1, DRM2, DRM3, DRP4B, DRP4D, DRT101, DRT112, DSEL, DSS1(I), DTA2, DUF4, DUF8, DWF1, DWF4, EC1.1, EC1.5, ECA3, ECB2, ECHIA,
ECI1, ECP63, ECT11, ECT2, EDA10, EDA21, EDA6, EDS5, eEF-1Bb1, EFS, EGY1, EHB1, EIF2, EIF3G2, EIF4G, EIL1, ELF8, ELF9, ELI3-1, ELI3-2, EMB1080, EMB1135, EMB1144, emb1211, emb1273,
EMB1303, emb1417, EMB1444, EMB1691, emb1967, emb1997, EMB2001, emb2004, EMB2016, EMB2083, EMB2107, emb2191, EMB2247, EMB2421, emb2458, EMB2656, emb2731, emb2735, emb2738, emb2742, EMB2743, EMB2745, emb2746, EMB2763, EMB2771,
EMB2773, EMB3011, EMB3142, EMB3147, EME1B, ENDO5, ENGase85A, ENOC, ENODL1, ENODL20, ENODL21, ER, ER-ANT1, ERCC1, ERD2B, ERF1, ERF1-3, ERF12, ERF3, ERF7, ERH3, ERL2, ESE3, ESK1, ESL1,
ESP, ESP4, EULS3, EX1, EX2, EXL3, EXO70A1, EXO70C2, EXO70G1, EXO70G2, EXO70H2, EXO84B, EXP26, EXP3, EXPA18, EXPA19, EXPA21, EXPA4, EXPA5, EXPA6, EXPA8, EXPA9, EXT-like, EXT3, F3H,
FAB1, FAB1C, FAC19, FAD2, FAD3, FAF4, FAP1, FAP3, FAR4, FAR5, FAS4, FATB, FBA4, FBH4, FBS4, FC2, FCA, FD, FD3, FdC1, FDM5, Fes1A, FEZ, FH3, FH4,
FIP2, FK, FKBP13, FKBP53, FKF1, FLA1, FLA14, FLC, FLK, FLN1, FLS3, FMO GS-OX1, FMO GS-OX3, FMO1, FOLK, FOP1, FP3, FRA1, FRA3, FRK1, FRO1, FRS4, FRS8, FRS9, FRUCT5,
FSD1, FT, FTM1, ftsh3, ftsh4, ftsh7, FTSZ2-2, FUR1, FUS12, FUS9, FUT2, FWA, FZR3, G18F, G2484-1, G3Pp1, G3Pp5, GA2, GA2OX4, GA2OX8, GALS2, GAMMA CA1, GAMMA CA2, GAMMA-TIP, GAMMA-VPE,
GAMT2, GAPC1, GATA1, GATA17, GATA3, GAUT11, GAUT14, GBF6, GDH1, GDPD2, GDU3, GEA6, GER1, GEX2, GG1, GGH1, GGPS2, GH3.4, GH9A4, GH9B13, GH9B16, GH9B18, GH9B7, GH9B8, GHS1,
GID1B, GID1C, GILP, GIS, GL2, GLDH, GLDP1, GLN1.3, GLP5, GLP6, GLP8, GLT1, GLU2, GLX1, GLX2-1, GLY3, GLYI4, GNA1, GolS10, GolS2, GolS4, GONST1, GORK, GPAT4, GPAT5,
GPAT6, GPAT7, GPDHC1, GPK1, GPS1, GPT1, GPT2, GR-RBP1, GR1, GRF2, GRF3, GRF6, GRF7, GRV2, GSH1, GSH2, GSL09, GSL1, GSL12, GSO1, GSTF10, GSTF4, GSTT2, GSTU19, GSTU20,
GSTU28, GSTU4, GSTU8, GTG1, GTR1, GulLO5, GUN1, GUS3, GUT15, GXM3, HA2, HA4, HAB1, HAC1, HAF01, HAG1, HAI1, HAI2, HAK5, HAT22, HB-12, HB-2, HB-3, HB-7, HB-8,
HB25, HB26, HB52, HBI1, HBP5, HCD1, HCF173, HCS1, HCT, HDA15, HDA2, HDG1, HDG3, HDG7, HEC3, HEMD, HERK2, HFR1, HHP1, HHP2, HIPL2, HIPP27, HIRA, HIS1-3, HISN6B,
HK2, HKL3, HKT1, HMA1, HMA4, HMGA, HMGB5, HMGB6, HMGS, HMT-1, HO3, HOL2, Hop2, HOS10, HP6, HPT1, HS1, HSD6, HSF A4A, HSFA6B, HSFB4, HSI2, HSL1, HSL2, HSP81-2,
HSP93-III, HST, HTH, HUB1, HY5, HYP1, IAA15, IAA16, IAA28, IAA29, IAA7, IBH1, IBS1, ICK1, ICL, ICME-LIKE1, ICU2, IDD11, IDD2, IDD5, IDL1, IDL2, IDL3, IDL4, IDL5,
IIL1, ILP1, ILR2, ILR3, IMPA-2, IMPA-5, IMPL2, INP1, IOS1, IP5PI, IPT2, IPT3, IPT7, IQD19, IQD22, IQD3, iqd32, IQD5, IQD6, iqd9, IREG3, IRT1, IRX1, IRX3, IRX6,
IVD, IWS1, J2, J20, J8, JAZ10, JAZ5, JMJ18, KAB1, KAK, KAN2, KAS III, KASI, KAT1, KAT5, KCO1, KCR1, KCS1, KCS10, KCS18, KCS19, KCS2, KCS6, KCS8, KDR,
KEA1, KEG, KEU, KNAT3, KNAT6, KNAT7, KP1, KRP2, KT1, KTF1, KUP5, KUP9, La1, LAC1, LAC11, LAC12, LAC13, LAC17, LAC3, LAC5, LACS1, LACS2, LACS4, LACS9, LAF1,
LAP1, LAP3, LAP5, LARP6a, LAS, LAS1, LAX1, LAZ5, LBD1, LBD11, LBD16, LBD18, LBD20, LBD25, LBD38, LBO1, LCB2, LCD, LCR12, LCR15, LCR27, LCR29, LCR34, LCR42, LCR44,
LCR60, LCR61, LCR63, LCR73, LCR86, LCV3, LFR, LGO, LGT8, LHCB4.1, LHT1, LHW, LIG1, LIL3:1, LIP1, LIS, LLG1, LNG1, LOB, LOG1, LOG2, LOG3, LOG6, LOG7, LOG8,
LOL1, LOV1, LOX1, LOX2, LOX5, LOX6, LPAT2, LPP3, LPR1, LpxD2, LpxK, LRB1, LRX1, LSH1, LSM1B, LSM6B, LTP, LTPG1, LUL2, LURE1.2, LysoPL2, LZF1, MAA3, MAC3B, MAD1,
MAKR1, MAKR2, MAKR3, MAKR6, MAM1, MAN1, MAP18, MAP1A, MAP3KA, MAP65-1, MAP65-5, MAP70-4, MAPKKK18, MAPR3, MCM3, MED21, MEE15, MEE16, MEE26, MEE3, MEE53, MEE55, MEE57, MEF18, MEF9,
MEKK1, MEKK3, MEMB11, MES11, MES14, MES6, MGT5, MHX, MIOX1, MIPS3, MIR159a, MIR159c, MIR160a, MIR166a, MIR166e, MIR167c, MIR167d, MIR169b, MIR169i, MIR169m, MIR171b, MIR171c, MIR172b, MIR172d, MIR2111a,
MIR390b, MIR393a, MIR396b, MIR402, MIR778, MIR833a, MIR844, MIR858a, MIR863, MIR864, MIR866, MIR867, MIR869, MIRO3, MIZ1, MKK10, MKK3, MKK4, MKS1, ML1, ML4, MLO11, MLO2, MLO8, MMP,
MMT, MOM, MOR1, MOS14, MOT1, MPK19, MPK20, MPK6, MPK7, MPK9, MRE11, MRLK, MRN1, MRU1, MS1, MS2, mSFC1, MSL5, MSL9, MSRB2, MSRB5, MSRB6, MSS1, MT1A, MTHFR1,
MTHFR2, MTM1, MTM2, MTO1, MTPB1, MTSSB, MUB6, MUR1, MYB10, MYB105, MYB107, MYB111, MYB117, MYB118, MYB119, MYB12, MYB121, MYB21, MYB23, MYB3, MYB30, MYB305, MYB31, MYB32, MYB33,
MYB34, MYB3R-3, MYB4, MYB41, MYB42, MYB43, MYB45, MYB49, MYB52, MYB53, MYB54, MYB58, MYB6, MYB62, MYB63, MYB64, MYB66, MYB67, MYB68, MYB7, MYB72, MYB77, MYB78, MYB80, MYB82,
MYB84, MYB9, MYBR1, MYC4, NAC001, NAC007, NAC010, NAC012, NAC028, NAC032, NAC042, NAC047, NAC049, NAC057, NAC058, NAC083, NAC090, NAC094, NAC096, NAC099, NAC2, NAC3, NAC6, NAPRT2, NAS4,
NAT7, NBS1, NCS1, NDA2, NDF5, NdhT, NdhU, NDL2, NEDD1, NEK5, NEK6, NERD, NF-YA3, NF-YA6, NF-YA8, NF-YB5, NF-YC1, NF-YC4, NF-YC8, NF-YC9, NFXL1, NGA1, NHO1, NHX1, NHX8,
NiaP, NIK1, NIMIN-3, NIP2, NIP7;1, NIT4, NMT2, NOI, NOP56, NPGR2, NPSN12, NPSN13, NQR, NRAMP1, NRB4, NRPB6A, NRPB6B, NRPC2, NRPE5, NRT1.5, NRT1.7, NRT2.2, NRT2.3, NRT2.6, NS1,
NSP1, NSP2, NSP4, NTRA, NTT1, NUDT11, NUDT17, NUDT18, NUDT4, NUDX13, NUP155, NYE1, OASA1, OBF5, OCT1, OCT2, OCT6, OEP16-1, OEP80, OFP13, OFP17, OFP2, OFP5, OFP8, OLI2,
OPT3, OPT5, OPT7, OPT9, ORC4, ORC5, ORP2A, ORP2B, ORP3C, ORP4C, OSM34, OTLD1, OTS2, OXA1, OXA1L, OXS2, OZF2, OZS1, P4H5, PA2, PAA2, PAB1, PAB4, PAC, PAC1,
PAD3, PAD4, PAG1, PAH2, PAL1, PAL4, PAM68, PANC, PANK2, PAP1, PAP14, PAP16, PAP20, PAP26, PAP29, PAP8, PAP85, PAR1, PARVUS, PAS1, PAS2, PATL2, PBC2, PBL1, PBP1,
PBS2, PBS3, PCAP1, PCS2, PD1, PDCB4, PDF1.2b, PDF1A, PDF2, PDH-E1 ALPHA, PDLP4, PDX2, PE11, PELPK1, PELPK2, PEN1, PEN2, PEN3, PEPR1, PERK1, PERK2, PERK6, PEX11E, PEX12, PEX13,
PEX3-1, PEX7, PFA-DSP2, PFD3, PFK5, PGDH, PGGT-I, PGI1, PGL4, PGPS2, PGR3, PGSIP1, PGSIP3, PGSIP4, PGSIP8, PHB3, PHB5, PHO1;H1, PHO2, Phox3, PHR1, PHS1, PHT2;1, PHYE, PID,
PIE1, PIF4, PIN4, PIP, PIP2;5, PIP2;8, PIP2A, PIP3, PIP5K2, PIRL1, PIRL3, PIT1, PKDM7D, PKP-BETA1, PKR2, PKS4, PKT4, PLC2, PLDBETA1, PLDP1, PLMT, PLP4, PLP5, PLP8, PLP9,
PLT2, PMAT1, PMDH1, PME2, PMEAMT, PMEPCRF, PMH1, PMH2, PMP22, PMT5, PnsB3, PnsB5, POK, POLGAMMA1, PORA, PP2-A11, PP2-A7, PP2-B12, PP2-B13, PP2-B14, PP2-B15, PPa6, PPCK1, PPDK, PPI1,
PPOX, PPR40, PPR596, PRA1.B2, PRA1.G2, PRAF1, PREP1, PRMT1A, PRMT3, PRMT6, PROPEP2, PROPEP3, PROPEP4, PROPEP6, PRORP2, PRP1, PRP2, PRP3, PRP39-2, PRPS20, PRR1, PRR5, PRS, PRX52, PSAT,
PSD1, PSD3, PSK2, PSKR2, PTAC12, PTAC18, PTF1, PTM, PTR5, PTR6, PUB19, PUB23, PUB25, PUB29, PUB38, PUB4, PUB43, PUB54, PUB9, PUM11, PUM20, PUM3, PUP11, PUP8, PUT2,
PWD, PXN, PYD4, PYL1, PYR1, PyrD, QRT2, QRT3, QS, QSOX2, QUL1, QWRF2, QWRF8, RA-5, RAB8C, RABA1f, RABA2D, RABA4E, RABA5a, RABA5E, RABA6a, RABG1, RABG3E, RAC10, RAC3,
RAD23D, RAD5, RAD50, RAD51, RAD52-2, RAD54, RALF1, RALFL24, RAN1, RAP2.2, RAP2.4, Rap2.6L, RAP2.9, RARE1, RbcX2, RBL, RBL6, RBL7, RBOH F, RBOHD, RBP45A, RBR1, RCI2B, RCK, RD20,
RD21A, RD22, RDM1, RDR2, RECQSIM, REP, RER1B, REV, REV1, RFC2, RFC3, RFR1, RGA1, RGF5, RGL1, RGL2, RGLG3, RGP1, RGP2, RGS1, RGTA1, RGTB2, RGXT3, RH1, RHA1A,
RHL41, RHM1, RHS13, RHS14, RHS8, RIN2, RIN3, RIN4, RING1B, RIP2, RIP3, RK3, RKL1, RL1, RLK, RLK902, RLP11, RLP18, RLP20, RLP25, RLP26, RLP30, RLP31, RLP32, RLP36,
RLP37, RLP38, RLP6, RLP7, RMA3, RNL, RNS1, ROC1, ROL5, ROP1, ROP2, ROPGEF3, ROPGEF6, ROT3, RPA, RPB5E, RPL15, RPM1, RPN10, RPS11-BETA, RPS18C, RPT1A, RPT2, RPT3, RR22,
RR3, RRA2, RRTF1, RS40, RSH2, RSH3, RSZ22a, RTFL15, RTFL19, RTFL8, RTV1, RUG1, RUP2, RUS6, RUXF, RVE2, RVE8, RWA1, RWA4, RWP1, RXF26, SAC3A, SAC8, SAM-2, SAM1,
SAMC1, SAPX, SAUR21, SAUR9, SAY1, SBH1, SBT1.3, SBT4.13, SBT5.4, SCAMP5, SCE1, SCL28, SCL3, SCL30, scpl10, scpl25, scpl28, scpl29, scpl40, scpl44, scpl48, SCRL13, SCRL5, SD1-29, SDG40,
SDHAF2, SDS, SDT, SEC10, SEC15B, SEC5A, SEOR1, SEP2, SEP3, SERAT2;1, SERAT2;2, SERK2, SESA1, SESA4, SETH5, SEX1, SFGH, SGB1, SGF29a, SGP1, SGP2, SGT1B, SHM4, SHN1, SHOC1,
SHS1, SIAR1, SIC, SIP1, SIP2, SIS3, SK1, SK13, SK16, SK19, SK2, SK32, SK41, SK42, SK7, SKIP2, SKIP3, sks11, sks16, sks18, SLAH1, SLAH3, SLK1, SLP3, SMAP2,
SMP1, SMT2, SMZ, SNF7.2, SNG1, SNOR108, SNX1, SNZ, SOS3, SP1L5, SPCH, SPDS1, SPHK2, SPL11, SPL2, SPL7, SPP1, SPS1F, SPT, SPX2, SPY, SQD1, SQP1, SRF1, SRF5,
SRF6, SRF8, SRS, SRS3, SRS7, SS2, SS3, SS4, SSL1, SSL3, SSP4, ST4B, STE14A, STOP1, STP1, STP12, STS, STT3A, SUB, SUC1, SULTR1;1, SULTR2;1, SULTR3;1, SULTR3;4, SUP,
SURF1, SUS5, SUT2, SUT4, SUVH1, SUVH3, SVB, SVP, SWI3B, SWN, SYCO ARATH, SYNC3, SYP61, SYP73, SYTC, SYTD, TAF12, TAF13, TAF2, TAF4B, TBL15, TBL16, TBL30, TBL45, TBL7,
TCP10, TCP12, TCP17, TCP4, TCP9, TCX2, TDF1, TDR1, TDT, TED3, TED4, TES, TET14, TFL2, TGA6, TH8, THA1, THA2, THE1, THO5, THO7, TIC110, Tic20-I, Tic22-IV, Tic32-IVa,
TIFY10B, TIP2, TIP4;1, TIR1, TKI1, TMN7, TMO6, tny, TOC1, TOC159, TOC75-I, TOM22-I, TOM40, TOP1ALPHA, TOP3A, TOPP2, TOR1, TPP, TPP2, TPPF, TPPG, TPPJ, TPR12, TPR16, TPR5,
TPS10, TPS12, TPS4, TPX2, TRA2, TRFL1, TRFL2, TRFL4, TRFL5, TRFL7, TRI, TRM11, TRM12, TRM14, TRM24, TRM28, TRM30, TRM33, TRN1, TROL, TRP1, TRX z, TRX2, TSA1, TSB1,
TSBtype2, TSD2, TSF, TT10, TT2, TT4, TT7, TTG2, TTL1, TTL2, TTN7, TUA3, TUB1, TUB7, Tudor2, TXND9, U2A', UAH, UBA1, UBC17, UBC30, UBC35, UBP17, UBP1A, UBP21,
UBP5, UBP7, UBP9, UBQ10, UBQ7, UBQ9, UCC2, UCH3, UCL1, UCN, UF3GT, UGP1, UGT71C3, UGT71C4, UGT72E2, UGT73B3, UGT74F1, UGT78D1, UGT78D3, UGT84A4, UGT84B1, UGT84B2, UGT85A5, UGT88A1, UGT89B1,
ULT1, ULT2, UMAMIT10, UMAMIT12, UMAMIT15, UMAMIT19, UMAMIT22, UMAMIT29, UMAMIT31, UMAMIT32, UMAMIT36, UMAMIT37, UMAMIT41, UMAMIT45, UMAMIT8, UND, UNE12, UNE7, UPB1, URE, UREG, USP, UTR2, UTR5, UVH3,
UXS3, UXS6, VAD1, VAL3, VAMP714, VAMP721, VAMP725, VAP27-2, VAR1, VEL1, VFB2, VGD1, VHA-A1, VHA-A3, VIM1, VIN3, VPS24.1, VPS26A, VPS45, VPS60.1, VSP2, VSR2, WAK4, WAKL2, WAKL6,
WAV2, WCRKC1, WCRKC2, WNK4, WNK9, WOX1, WOX12, WOX2, WOX8, WPP1, WRI1, WRI4, WRKY12, WRKY15, WRKY23, WRKY24, WRKY25, WRKY27, WRKY28, WRKY31, WRKY35, WRKY39, WRKY4, WRKY41, WRKY43,
WRKY46, WRKY48, WRKY49, WRKY50, WRKY56, WRKY60, WRKY61, WRKY62, WRKY64, WRKY74, WSIP2, WUS, XBAT31, XBAT33, XBAT34, XERICO, XF1, XI-I, XIB, XIE, XIF, XIK, XND1, XPO1B, XRN2,
XT2, XTH30, XTH31, XTH33, XTH6, XTH7, XYL1, YAK1, YAO, YLS2, YLS5, YLS7, YSL7, YSL8, YUC11, YUC2, YUC5, YUC6, YUC8, YUC9, Z-ISO, ZAC, ZAT6, ZCF125, ZFP1,
ZFP3, ZFP5, ZFP8, ZIF1, ZIM, ZIP1, ZIP11, ZW2, ZWI
